SMDDL
Caenorhabditis elegans, Alliance of Genome Resources curated wild-type expression

Ring motor neuron/interneuron, has a posteriorly direct ed process that runs sublaterally

Identifier: WBbt:0004972
Parent terms: is a SMD; is a head neuron; is a embryonic cell; part of ventral ganglion (ant)

Genes expressed here (90):
- ntr-2 (Nematocin receptor 2): (Nematoda Life Stage, in situ reporter) PMID:23112335
- srx-3 (7TM GPCR serpentine receptor class x (Srx) domain-containing protein): (Nematoda Life Stage, in situ reporter) PMID:29293491
- srab-20 (Serpentine Receptor, class AB (Class A-like)): (Nematoda Life Stage, in situ reporter) PMID:33378642
- flp-13 (SPSAVPLIRF-amide): (Nematoda Life Stage, in situ reporter) PMID:33378642
- casy-1 (Calsyntenin C-terminal domain-containing protein;Secreted calsyntenin-1): (Nematoda Life Stage, in situ reporter) PMID:19287492
- glr-1 (Glutamate receptor 1): (Nematoda Life Stage, expression assay) PMID:7477294; (Nematoda Life Stage, in situ reporter) PMID:11222641; 3 more
- dop-6 (G-protein coupled receptors family 1 profile domain-containing protein): (Nematoda Life Stage, in situ reporter) PMID:33378642
- ctbp-1 (C-terminal-binding protein 1): (Nematoda Life Stage, in situ reporter) PMID:26480814
- ceh-32 (Homeobox protein ceh-32): (L4 larva Ce, expression assay) PMID:32814896
- lgc-58 (Ligand-Gated ion Channel): (Nematoda Life Stage, in situ reporter)
- ceh-38 (Homeobox protein ceh-38;One cut domain family member): (L4 larva Ce, in situ reporter) PMID:32814896
- zfh-2 (Zinc Finger and Homeobox;Zinc finger homeobox protein 4;Zinc finger protein): (L4 larva Ce, expression assay) PMID:32814896
- unc-9 (Innexin;Innexin unc-9): (Nematoda Life Stage, in situ reporter) PMID:19621339
- gbb-1 (G-protein coupled receptors family 3 profile domain-containing protein;Gamma-aminobutyric acid type B receptor subunit 1): (Nematoda Life Stage, in situ reporter) PMID:27138642
- pdf-1 (Pigment dispersing factor homolog pdf-1): (Nematoda Life Stage, in situ reporter) PMID:33378642
- goa-1 (Guanine nucleotide-binding protein G(o) subunit alpha): (Nematoda Life Stage, in situ reporter) PMID:7886454
- lgc-55 (Ligand-Gated ion Channel): (Nematoda Life Stage, in situ reporter) PMID:19477154
- lin-41 (Protein lin-41): (Nematoda Life Stage, expression assay) PMID:35622497
- C15C8.4 (Alpha-2-macroglobulin RAP C-terminal domain-containing protein): (Nematoda Life Stage, in situ reporter) PMID:33378642
- ace-3 (Carboxylic ester hydrolase): (Nematoda Life Stage, in situ reporter) PMID:26705699
- lgc-57 (Glycine receptor subunit beta-type 4): (Nematoda Life Stage, in situ reporter) PMID:33378642
- unc-8 (Degenerin unc-8): (Nematoda Life Stage, in situ reporter) PMID:33378642
- ceh-58 (Homeobox domain-containing protein): (L4 larva Ce, expression assay) PMID:32814896
- unc-103 (Cyclic nucleotide-binding domain-containing protein;Potassium voltage-gated channel unc-103): (Nematoda Life Stage, in situ reporter) PMID:12684455
- ceh-88 (Homeobox domain-containing protein): (L4 larva Ce, in situ reporter) PMID:32814896
- rig-6 (Contactin rig-6): (Nematoda Life Stage, in situ reporter) PMID:19341471
- ttx-3 (LIM/homeobox protein ttx-3): (Nematoda Life Stage, in situ reporter) PMID:19386265
- unc-7 (Innexin;Innexin unc-7): (Nematoda Life Stage, in situ reporter) PMID:19621339
- ndc-80 (Kinetochore protein ndc-80): (Nematoda Life Stage, expression assay) PMID:38656792
- ceh-21 (Homeobox protein ceh-21): (L4 larva Ce, in situ reporter) PMID:32814896
- egl-4 (cGMP-dependent protein kinase;cGMP-dependent protein kinase egl-4): (Nematoda Life Stage, in situ reporter) PMID:12571101; (Nematoda Life Stage, in situ reporter) PMID:12495624
- ckr-1 (G-protein coupled receptors family 1 profile domain-containing protein): (Nematoda Life Stage, in situ reporter) PMID:35139370; (Nematoda Life Stage, in situ reporter) PMID:34766905
- vab-8 (Kinesin-like protein vab-8): (Nematoda Life Stage, immunohistochemistry) PMID:9581759
- trp-1 (Transient receptor ion channel domain-containing protein;Transient-receptor-potential-like protein): (Nematoda Life Stage, in situ reporter) PMID:11493519; (Nematoda Life Stage, in situ reporter) PMID:29883446
- ceh-24 (Homeobox protein ceh-24): (Nematoda Life Stage, in situ reporter) PMID:9425137; (Nematoda Life Stage, in situ reporter) PMID:33378642
- exc-7 (RRM domain-containing protein): (newly molted young adult hermaphrodite Ce, expression assay) PMID:32550450
- ceh-41 (Homeobox domain-containing protein): (L4 larva Ce, in situ reporter) PMID:32814896
- pxf-1 (Rap guanine nucleotide exchange factor;Rap guanine nucleotide exchange factor 2): (Nematoda Life Stage, in situ reporter) PMID:15525675
- acc-1 (Acetylcholine-gated chloride channel subunit acc-1;Ligand-gated ion channel 50): (Nematoda Life Stage, in situ reporter) PMID:26705699
- ceh-30 (Homeobox protein ceh-30): (L4 larva Ce, in situ reporter) PMID:32814896
- flp-22 (SPSAKWMRF-amide 3): (Nematoda Life Stage, in situ reporter) PMID:15236235
- knl-1 (Outer kinetochore KNL1 complex subunit knl-1): (Nematoda Life Stage, expression assay) PMID:38656792
- grk-2 (G protein-coupled receptor kinase 2): (Nematoda Life Stage, in situ reporter) PMID:28968387
- glr-4 (GLutamate Receptor family (AMPA)): (Nematoda Life Stage, in situ reporter) PMID:33378642; (Nematoda Life Stage, in situ reporter) PMID:11222641
- add-1 (Adducin-related protein 1;Class II aldolase/adducin N-terminal domain-containing protein): (Nematoda Life Stage, in situ reporter) PMID:22307086
- glc-3 (Ig-like domain-containing protein): (Nematoda Life Stage, in situ reporter) PMID:33378642
- lgc-51 (Ligand-Gated ion Channel): (Nematoda Life Stage, in situ reporter) PMID:34388373
- mab-3 (Protein male abnormal 3): (L4 larva Ce, expression assay) PMID:30599092; (adult Ce, expression assay) PMID:30599092
- trp-2 (Transient receptor ion channel domain-containing protein): (Nematoda Life Stage, in situ reporter) PMID:29883446
- lad-2 (Ig-like domain-containing protein;Neuroglian): (Nematoda Life Stage, in situ reporter) PMID:33378642; (Nematoda Life Stage, in situ reporter) PMID:18195110; 1 more
- ace-4 (Carboxylic ester hydrolase): (Nematoda Life Stage, in situ reporter) PMID:26705699
- lgc-52 (Ligand-gated ion channel 50): (Nematoda Life Stage, in situ reporter) PMID:34388373
- sax-3 (Protein sax-3): (Nematoda Life Stage, in situ reporter) PMID:9458046; (Nematoda Life Stage, in situ reporter) PMID:33378642
- efn-2 (Ephrin RBD domain-containing protein): (Nematoda Life Stage, in situ reporter) PMID:23979582
- zag-1 (Zinc finger E-box-binding homeobox protein zag-1): (L4 larva Ce, in situ reporter) PMID:32814896; (Nematoda Life Stage, in situ reporter) PMID:30291162
- ceh-44 (Homeobox protein cut-like ceh-44): (L4 larva Ce, expression assay) PMID:32814896
- odr-2 (Homolog of Odr-2 (Two);Protein quiver;Protein sleepless): (Nematoda Life Stage, in situ reporter) PMID:11139503
- hecw-1 (E3 ubiquitin-protein ligase hecw-1): (Nematoda Life Stage, in situ reporter) PMID:24098140
- srv-32 (G-protein coupled receptors family 1 profile domain-containing protein): (Nematoda Life Stage, in situ reporter) PMID:33378642
- mig-32 (Polycomb group RING finger protein 3 homolog mig-32): (Nematoda Life Stage, in situ reporter) PMID:35604893
- ser-2 (G-protein coupled receptors family 1 profile domain-containing protein;Tyramine receptor Ser-2): (Nematoda Life Stage, in situ reporter) PMID:33378642
- ast-1 (Transcription factor ast-1): (Nematoda Life Stage, in situ reporter) PMID:16584723
- msi-1 (RNA-binding protein Musashi homolog 1): (Nematoda Life Stage, in situ reporter) PMID:24630719
- ceh-39 (Homeobox protein ceh-39): (L4 larva Ce, in situ reporter) PMID:32814896
- acr-5 (Acetylcholine receptor subunit alpha-type acr-5): (Nematoda Life Stage, in situ reporter) PMID:33378642
- rig-1 (neuRonal IGCAM): (Nematoda Life Stage, in situ reporter) PMID:19341471
- lim-4 (LIM/homeobox protein lim-4): (L4 larva Ce, in situ reporter) PMID:32814896
- spat-3 (E3 ubiquitin-protein ligase RING2 homolog spat-3): (Nematoda Life Stage, in situ reporter) PMID:35604893
- ceh-74 (Homeobox domain-containing protein): (L4 larva Ce, in situ reporter) PMID:32814896
- lgc-37 (Ligand-Gated ion Channel): (Nematoda Life Stage, in situ reporter) PMID:27740909
- flp-12 (FMRF-Like Peptide): (Nematoda Life Stage, in situ reporter) PMID:33378642
- ceh-100 (Homeobox domain-containing protein): (L4 larva Ce, expression assay) PMID:32814896
- lgc-38 (Gamma-aminobutyric acid receptor subunit beta): (Nematoda Life Stage, in situ reporter) PMID:27740909
- gpa-11 (Guanine nucleotide-binding protein alpha-11 subunit): (Nematoda Life Stage, in situ reporter) PMID:33378642
- unc-17 (Vesicular acetylcholine transporter unc-17): (Nematoda Life Stage, in situ reporter) PMID:26705699
- acr-15 (Acetylcholine receptor subunit alpha-type acr-15): (Nematoda Life Stage, in situ reporter) PMID:17081982
- cho-1 (High-affinity choline transporter 1): (Nematoda Life Stage, in situ reporter) PMID:26705699; (Nematoda Life Stage, in situ reporter) PMID:33378642
- wrk-1 (Ig-like domain-containing protein): (Nematoda Life Stage, in situ reporter) PMID:17027485; (Nematoda Life Stage, in situ reporter) PMID:19341471
- ngn-1 (Helix-loop-helix protein ngn-1): (embryo Ce, in situ reporter) PMID:34854469
- glr-5 (GLutamate Receptor family (AMPA)): (Nematoda Life Stage, in situ reporter) PMID:11222641
- ceh-89 (Homeodomain-only protein): (L4 larva Ce, expression assay) PMID:32814896
- acr-16 (Acetylcholine receptor subunit alpha-type acr-16): (Nematoda Life Stage, in situ reporter) PMID:17081982
- hlh-16 (BHLH domain-containing protein): (Nematoda Life Stage, in situ reporter) PMID:21737278
- gab-1 (Gamma-aminobutyric acid receptor subunit beta): (Nematoda Life Stage, in situ reporter) PMID:27740909
- unc-42 (Homeobox protein unc-42): (L4 larva Ce, expression assay) PMID:32814896; (Nematoda Life Stage, in situ reporter) PMID:26705699; 2 more
- ceh-48 (One cut domain family member): (L4 larva Ce, in situ reporter) PMID:32814896
- magi-1 (Guanylate kinase;Membrane-associated guanylate kinase, WW and PDZ domain-containing protein 2;PDZ domain-containing protein): (Nematoda Life Stage, immunohistochemistry) PMID:19242552
- unc-47 (Vesicular GABA transporter): (Nematoda Life Stage, in situ reporter) PMID:27740909
- ocr-2 (Ion transport domain-containing protein): (Nematoda Life Stage, in situ reporter) PMID:33378642
- ceh-82 (Homeobox domain-containing protein): (L4 larva Ce, in situ reporter) PMID:32814896
